# gga-miR-6657-3p

Organism: Gallus gallus
Source: miRDB v6.0
Method: targets predicted by MirTarget, scored from 50 to 100; a score above 80 is most likely real

Predicted targets, score 80 to 90 (20):
- NME7 (NME/NM23 family member 7)
- RAD51B (RAD51 paralog B)
- SUZ12 (SUZ12 polycomb repressive complex 2 subunit)
- UBAP1L (ubiquitin associated protein 1 like)
- CLTC (clathrin heavy chain)
- PPP4R2 (protein phosphatase 4 regulatory subunit 2)
- NCOA3 (nuclear receptor coactivator 3)
- DCAF4L2 (DDB1 and CUL4 associated factor 4 like 2)
- TMEM18 (transmembrane protein 18)
- FLRT2 (fibronectin leucine rich transmembrane protein 2)
- ANKHD1 (ankyrin repeat and KH domain containing 1)
- XKR6 (XK related 6)
- RTN1 (reticulon 1)
- TMEM86A (transmembrane protein 86A)
- ADGRB3 (adhesion G protein-coupled receptor B3)
- CBP7C1 (corneous beta protein family 7 subfamily C member 1)
- PDE4D (phosphodiesterase 4D)
- ENTREP2 (endosomal transmembrane epsin interactor 2)
- VAT1 (vesicle amine transport 1)
- SPEF2 (sperm flagellar 2)

Predicted targets, score 90 to 100 (9):
TMEM161B, RNF169, AGRN, JAG1, SH3D19, PHAX, ABHD13, SKIL, LY96

Transcript models since retired from RefSeq, score 80 or more (22):
- XM_004937253
- XM_004947055
- XM_015273506
- XM_015273531
- XM_015276666
- XM_015277592
- XM_015280497
- XM_015281303
- XM_015292070
- XM_015292129
- XM_015293511
- XM_015293512
- XM_015293513
- XM_015293514
- XM_015293515
- XM_015293516
- XM_015293517
- XM_015296696
- XM_015296697
- XM_015296698
- XM_015296699
- XM_015296719
